# positive regulation of cell proliferation involved in heart morphogenesis

Organism: Sus scrofa
Source: Gene Ontology annotations
Aspect: biological process
Evidence codes: IEA electronic annotation

Any process that activates or increases the frequency, rate or extent of cell proliferation involved in heart morphogenesis.

Genes annotated directly (2):
- BMP10 (bone morphogenetic protein 10): involved in, IEA
- SMAD4 (SMAD family member 4): involved in, IEA

Further genes annotated to more specific terms (1):
PIM1

Identifier: GO:2000138
Parent terms: is a positive regulation of cell population proliferation; is a regulation of cell proliferation involved in heart morphogenesis
Regulates: positively regulates cell proliferation involved in heart morphogenesis
Child terms with annotated genes: positive regulation of cardioblast proliferation (1)
